# male sex differentiation

Organism: Drosophila melanogaster
Source: Gene Ontology annotations
Aspect: biological process
Evidence codes: IMP mutant phenotype; TAS traceable author statement

The establishment of the sex of a male organism by physical differentiation.

Genes annotated directly (3):
- fru (fruitless): involved in, TAS PMID:12486700
- dsx (doublesex): involved in, TAS PMID:12484523
- mir-124 (mir-124 stem loop): involved in, IMP PMID:23795292

Further genes annotated to more specific terms (28):
Abd-B, br, bsk, eya, Fas2, hep, ken, Myo31DF, Myo61F, mys, N, nclb, otk, otk2, PI31, puc, Pvr, Rab5, rpr, salm, salr, scaf, slpr, Sox100B, tj,
tnc, Uvrag, Vps25

Identifier: GO:0046661
Parent terms: is a sex differentiation; part of multicellular organism development
Child terms with annotated genes: male genitalia development (23); development of primary male sexual characteristics (8); male pigmentation (1); male anatomical structure morphogenesis (19)
